Disease: Hypoparathyroidism familial isolated
Species: Homo sapiens
Database: DisGeNET, all sources
UMLS: C1832648
Class: Disease or Syndrome

Score 0.3 or more (3):
- PTH (parathyroid hormone)
- GCM2 (GCM transcription factor 2)
- CASR (calcium sensing receptor)

Score below 0.1, mostly text-mined (5):
- AGA (aspartylglucosaminidase)
- CGA (glycoprotein hormones, alpha polypeptide)
- GNA11 (G protein subunit alpha 11)
- COASY (Coenzyme A synthase)
- MIR184 (microRNA 184)
